Su(var)205 (Suppressor of variegation 205) (part 1 of 3)
Drosophila melanogaster, TFLink, small- and large-scale evidence

Targets (7532):
0670, 1, 128up, 14-3-3zeta, 140up, 18w, 18w-RA, 2mit, 3, 312, 4E-T, 5-HT1A, 5-HT1B, 5-HT2-RB, 5-HT2A, 5-HT2B, 5-HT7, 5PtaseI, 7B2, 7B2-RB, a, a10, a6, AANATL7, Aasdh,
Aatf, Aats-gly-RB, Aats-lys-RC, Aats-val-RA, aay, ab, Abca3, ABCB7, ABCB7-RA, ABCB7-RB, ABCD, Abcd3, Abl, Abp1, abs, Ac13E, Ac3, Ac76E, Ac78C, Ac78C-RA, Acadvl, ACAT, Acat1, Acat2, Acbp1,
ACC, AcCoAS, Ace, Acer, Acf, achi, acj6, Ack, Ack-like, Acn, Acox3, Acox57D-p, Acsf2, Acsl, Acsl-RA, ACSL1, Act42A, Act5C, Actbeta, Actn, Acyp2, Ada, Ada1-2, Ada2a, Ada2b,
Ada3, AdamTS-A, AdamTS-B, Adar, Adat1, Adck1, Adck5, ADD1, Adf1, Adh, Adhr, AdipoR, Adk2, Adk3, adp, Adsl, Adss, Aduk, Ae2, Aef1, Afg3l2, Afti, AGBE, AGBE-RA, ago,
AGO1, AGO2, Agpat1, Agpat2, Agpat3, Agpat4, Agps, agt, Ahcy, AhcyL1, AIF, AIMP1, AIMP3, ais, Ak1, Ak3, Ak6, Akap200, AkhR, akirin, Akr1B, Akt, Aladin, AlaRS, AlaRS-m,
Alas, alc, Ald1, Aldh, Aldh-RA, Alg-2, Alg1, Alg10, Alg11, Alg13, Alg2, Alg3, Alg7, Alg9, Alh, Alh-RI, Alhambra, alien, ALiX, Alk, AlkB, aln, Alp1, Alp12, alph,
alph-RE, alpha-Cat, alpha-catenin-related-RA, alpha-Catr, alpha-Est10, alpha-Est7, alpha-Est8, alpha-Est9, alpha-Man-Ia, alpha-Man-Ib, alpha-Man-IIa, alpha-Man-IIb, alpha-PheRS, alpha-Spec, alpha4GT1, alphaCOP, alphaSnap, alphaTub84B, alphaTub84D, Alr, Als2, AlstR-RB, alt, Amacr, amn,
amon, AMPdeam, Amph, AMPKalpha, Amun, ana2, ana3, Ance, Ance-5, angel, Ank, Ank2, Ank2-RH, Ankle2, anne, anon-WO0172774.138, anox, Anp, Anp32a, Ant2, AnxB10, AnxB11, AnxB9, aop, aos,
Aos1, AOX3, AP-1-2beta, AP-1gamma, AP-1mu, AP-1sigma, AP-1sigma-RA, AP-2alpha, AP-2sigma, Apc, Apc2, Apc2-RA, APC4, aph-1, aPKC, Aplip1, apolpp, app, APP-BP1, Appl, Aprt, Aps, apt, apt-RB, Apt1,
AQP, aqz, aralar1, Arc1, Arc2, Archease, Arf1, Arf4, ArfGAP1, ArfGAP3, Arfip, Arfrp1, Argk1, Argp, ArgRS, ArgRS-m, ari-1, Ark-RB, Arl1, Arl2, Arl4, Arl5, Arl8, arm, armi,
Arms, Arp10, Arp2, Arp3, Arp5, Arp6, Arp8, Arpc1, Arpc2, Arpc4, Arpc5, arr, Ars2, Art1, Art2, Art3, Art4, Art7, Arts, aru, aru-RA, arx, Asap, Asator, Asciz,
asf1, ash1, ash2, Ask1, asl, AsnRS, AsnRS-m, asp, Asph, ASPP, AspRS, AspRS-m, asrij, ast, AstA-R1, AstC-R1, AstC-R2, Asx, Atac1, Atac2, ATbp, Ate1, Atet, Atf-2, Atf3,
Atf6, Atg1, Atg13, Atg16, Atg17, Atg18a, Atg18b, Atg2, Atg3, Atg4a, Atg4b, Atg5, Atg6, Atg7, Atg8a, Atg9, ath, atl, atms, atos, Atox1, ATP6AP2, ATP7, ATP8A, ATP8B,
Atpalpha, ATPCL, ATPsynB, ATPsynbeta, ATPsynC, ATPsynCF6, ATPsynD, ATPsyndelta, ATPsynE, ATPsynepsilonL, ATPsynF, ATPsynG, ATPsyngamma, ATPsynO, AttA, Atu, Atx2, Atxn7, aurA, aurB, aus, aux, ave, Aven, awd,
axed, Axn, Axs, Axs-RB, Axud1, B4, B52, bab2, babo, Bacc, bai, Baldspot, ball, bam, Bap170, Bap55, Bap60, barc, bark, barr, baz, bbc, bbc-RB, bbg, bbg-RC,
BBIP1, BBS1, BBS1-RA, bbx, bc10, BCAS2, bcd, BcDNA, BcDNA.GH02340, BcDNA.GH02439, BcDNA.GH02712, BcDNA.GH03108, BcDNA.GH04637, BcDNA.GH04802, BcDNA.GH04922, BcDNA.GH05095, BcDNA.GH06032, BcDNA.GH06193, BcDNA.GH06717, BcDNA.GH07466, BcDNA.GH07921, BcDNA.GH08789, BcDNA.GH09358, BcDNA.LD22679, BcDNA.LD23371,
BcDNA.LD34475, BcDNA:LD21794, bchs, BckdhA, BckdhB, BCL7-like, bcn92, Bdbt, bdg, bdl, Bdp1, bdwf, be, BEAF-32, BEAF-32-RA, beag, beat-Ia, beat-Ia-RA, beat-Ib, beat-Ib-RA, beat-Ic, beat-IIa, beat-IIb, beat-IIb-RA, beat-IIIa,
beat-IIIa-RA, beat-IIIb, beat-IIIc, beat-IV, beat-Vb, beat-VI, beat-VII, beat-VII-RD, beg, bel, Bem46, ben, Best1, Bet1, Bet3, beta'COP, beta-Man, beta-PheRS, beta-Spec, beta4GalNAcTA, beta4GalNAcTB, beta4GalT7, betaCOP, betaggt-I, betaGlu,
betaTub56D, betaTub97EF, Bgb, Bhmt, BI-1, bib, bic, BicC, BicD, Bicra, bif, bigmax, Bili, Bin1, bin3, bip1, bip2-RA, Bka, bl-RB, Blimp-1, Blm, Blos1, Blos2, Blos3, Blos4,
blp, blw, bma, Bmcp, bmm, BNIP3, boca, BOD1, Boh1, Boh2, boi, boi-RD, bol, BomBc3, BomT3, bon, bonsai, Boot, BORCS5, BORCS6, BORCS7, borr, botv, bou, bowl,
Br140, brat, Brca2, Brd7-9, Brd8, Bre1, Brf, brk, brm, Brms1, Bro, brp, brp-RF, bru-2-RE, bru-3-RA, bru2, bru3, brun, brv3, BRWD3, brwl, bs, bsd, bsf, Bsg,
bsk, BTBD9, BtbVII, BthD, Btk, Btnd, btsz, btz, btz-RB, Bub1, Bub3, BubR1, Buffy, bug, Bug22, BuGZ, Bulli, bun, bves, bwa, Bx, Bx42, by, bys, c,
c(2)M, c(3)G, c11.1, c12.1, c12.2, C15, C1GalTA, C3G, ca, Ca-alpha1D, Ca-alpha1T, Ca-beta, Ca-Ma2d, cac, cact, Cad87A, Cad96Ca, CadN, CadN2, Cadps, Caf1-105, Caf1-105-RA, Caf1-180, Caf1-180-RB, Caf1-55,
cag, CAH1, CAH3, CAH7, CAHbeta, cal1, CalpA, CalpB, CalpC, Calr, Cals, Calx, caly, Cam, CaMKI, CaMKII, cana, CanA-14F, CanB, CanB2, Cand1, CAP, Cap-D2, Cap-D3, Cap-D3-RA,
Cap-G, Caper, Capr, caps, capt, capu, car, CARPA, CASK, casp, casp-RB, cass, Cat, cathD, Catsup, cav, caz, Cbl, Cbp20, Cbp53E, Cbp80, Golgin97, cbt, CCAP-R, Ccdc114,
CCDC53, Ccdc56, Ccdc85, CCHa1-R, CCHa2-R, Cchl, Ccn, Ccs, CCS-RA, CCS-RB, CCT2, CCT3, CCT4, CCT5, Cct5-RB, CCT6, CCT7, CCT8, Ccz1, CD98hc, CDase, Cdc14, Cdc16, cdc16-RA, Cdc27,
Cdc2rk, cdc2rk-RA, Cdc37, Cdc42, Cdc5, Cdc7, Cdep, cdi, cdi-RA, Cdk1, Cdk12, Cdk2, CDK2AP1, Cdk4, Cdk5, Cdk5alpha, Cdk7, Cdk8, Cdk9, cdm, Cds, ced-6, Cen, CenB1A, cenB1A-RB,
CenG1A, Cenp-C, Cep135, Cep164, Cep97, Cerk, cert, cerv, Cf2, Cfp1, Cftr, cg, cg-RF, CG10011, CG10019, CG10026, CG10053, CG10057, CG10068, CG10077, CG10089, CG10098, CG10126, CG10132, CG10137,
CG10139, CG10147, CG10151, CG10151-RD, CG10164, CG10165, CG10171, CG10186-RA, CG10194, CG10209, CG10220, CG10222, CG10232, CG10237, CG10237-RC, CG1024, CG10249-RJ, CG10254, CG10260-RB, CG10265-RB, CG10274, CG10283, CG10283-RB, CG10284, CG10286,
CG10307, CG10321, CG10324, CG10333, CG10338, CG10340, CG10343, CG10347, CG10352, CG10353, CG10353-RD, CG10355, CG10365, CG10366, CG10373-RA, CG10375, CG10376, CG10383, CG10384, CG10395, CG10405, CG10413, CG10418, CG10431, CG10431-RA,
CG10433, CG10435, CG10444, CG10445, CG10462, CG10465, CG10466, CG10467, CG10467-RA, CG10479, CG10494, CG10508, CG10508-RG, CG10508-RH, CG10510, CG10512, CG10512-RA, CG10517, CG10527, CG10543, CG10543-RC, CG10555, CG10561, CG10565, CG10576,
CG10581, CG10584, CG10600, CG10602, CG10631, CG10646, CG10654, CG10660, CG10663, CG10669, CG10694, CG10731, CG10731-RA, CG10738, CG10738-RA, CG1074, CG10747, CG10802, CG10804, CG10809, CG10853, CG10854, CG10859, CG10863, CG10864,
CG10874, CG10874-RB, CG10898, CG10903, CG10904, CG10914, CG1092, CG10934, CG10947, CG10949, CG10959, CG10973, CG10984, CG10984-RB, CG11000, CG11008-RA, CG11023-RA, CG1103, CG11030, CG11035, CG11049-RE, CG1105, CG11050, CG11052, CG11071-RA,
CG11076, CG11085, CG11089, CG11095, CG11099, CG11109, CG11110, CG11122, CG11125, CG11127, CG1113, CG11138-RC, CG11151, CG11155, CG11158, CG1116, CG11164, CG11164-RA, CG11168, CG11168-RA, CG11178, CG11180, CG11180-RA, CG11191, CG11198-RA,
CG11200, CG11247, CG11248, CG11257, CG11257-RA, CG11267, CG11275, CG11279, CG11279-RA, CG11307, CG11309, CG11317, CG11333, CG11352-RD, CG11353, CG11356, CG11357, CG11360, CG11362, CG11367, CG11396, CG11398, CG11403, CG11409, CG11413,
CG11414, CG11417, CG1142, CG11436, CG11444, CG11454, CG11456, CG1146, CG11473-RA, CG11474, CG11504-RA, CG11523, CG11537, CG11537-RA, CG11555, CG11560, CG11560-RA, CG11562, CG11563, CG11586, CG11590, CG11597, CG11597-RA, CG11601, CG11617,
CG11638, CG11638-RA, CG11655, CG11658, CG11674, CG11679, CG11686, CG11699, CG11700, CG11710, CG11714, CG1172, CG11723, CG11737, CG11741, CG11741-RA, CG11756, CG11768, CG11768-RA, CG11771, CG11776-RA, CG11777, CG11777-RA, CG11779, CG11779-RA,
CG11779-RB, CG11786, CG11788, CG11790, CG11791, CG11807, CG11808, CG11811, CG11815, CG11836, CG11838-RB, CG11839, CG11839-RA, CG11844-RB, CG11848-RA, CG11857, CG11858, CG11859-RA, CG11870-RC, CG11872-RA, CG11873-RA, CG11882, CG11883, CG11885, CG11902,
CG11906, CG11920, CG11927, CG11935, CG11961, CG11963-RB, CG11964, CG11970, CG11975, CG11980, CG11983, CG11999, CG12010, CG12010-RB, CG12014-RA, CG12016, CG12024, CG12024-RB, CG12025, CG12047, CG12054, CG12057, CG12065, CG12071, CG12071-RA,
CG12075, CG12077-RA, CG1208, CG12081, CG12091, CG12093, CG12099, CG12104, CG12107, CG12112, CG12115, CG12121, CG12123, CG12128, CG12128-RA, CG12129, CG12134, CG12155, CG12159, CG12159-RA, CG12170, CG12171, CG12177, CG12182, CG12187-RA,
CG12194, CG12204, CG12211, CG12213, CG12213-RB, CG12214-RB, CG12219, CG12236, CG12237, CG12241, CG12253, CG12258, CG12260, CG1227, CG12290, CG12299, CG12301, CG12316, CG12320, CG12320-RA, CG12321, CG12325, CG1233, CG12338-RA, CG12341,
CG12343, CG12355, CG1236, CG12374, CG12379, CG12384, CG12391, CG12395, CG12402, CG12531, CG12531-RA, CG12535, CG12541, CG12547, CG12567, CG12567-RC, CG12567-RE, CG12576, CG12581, CG12581-RA, CG12605, CG12605-RC, CG12608, CG12617, CG12617-RA,
CG12643, CG1265, CG12659, CG12676-RA, CG12698, CG1271, CG12713, CG12716, CG12728, CG12730, CG1275, CG12765-RA, CG12768, CG12769, CG12769-RB, CG12772-RA, CG12773, CG12795, CG12814, CG12816, CG12817, CG12818, CG12828, CG12828-RA, CG12848,
CG12849, CG12851, CG12853, CG12863, CG12863-RA, CG12868, CG12883, CG12909, CG12912, CG12920, CG12923, CG12923-RA, CG12929, CG12929-RA, CG12929-RB, CG12935, CG12942, CG12945, CG12948, CG12950-RA, CG12974, CG12977-RA, CG12986, CG12991, CG13001,
CG13003, CG13004, CG13004-RA, CG13005, CG13012, CG13012-RB, CG13014, CG13016, CG13018, CG13032, CG13054, CG13077, CG13085, CG13086, CG13087-RA, CG13088, CG13088-RA, CG1309, CG13097, CG13108, CG13116, CG13124, CG13126, CG13148, CG13151,
CG13151-RA, CG1316, CG13165-RA, CG13168, CG13168-RB, CG1317, CG13177, CG13185, CG13192, CG13197, CG13204, CG13220, CG13228, CG13229, CG13248, CG13252, CG13284, CG13284-RB, CG13293, CG13295, CG13300, CG13319, CG13326, CG13334, CG13335,
CG13339, CG13339-RA, CG13344, CG13344-RA, CG13365, CG13366-RB, CG13372, CG13373, CG13384, CG13384-RF, CG13390, CG13390-RA, CG13392, CG13398, CG13408, CG13409, CG13414, CG1344, CG13484, CG13501, CG13502, CG13502-RA, CG13506, CG13516, CG13531,
CG13532, CG13551, CG13560, CG13560-RA, CG13566, CG13566-RA, CG13579, CG13585, CG13594, CG1360, CG13603, CG13605, CG13625, CG13630, CG13631, CG13638, CG13654, CG13667, CG13667-RB, CG13671, CG13685, CG13689, CG13692, CG13698, CG1371,
CG13739, CG13742, CG13743, CG13748, CG13751, CG13760, CG13760-RB, CG13762-RB, CG13766, CG13770, CG13775, CG13775-RA, CG13784, CG13800-RA, CG13806, CG13807, CG13850, CG13868, CG13876, CG13876-RA, CG13886, CG13887, CG13887-RB, CG13887-RC, CG13893,
CG13894, CG13895, CG13896, CG13897-RA, CG13898, CG13901, CG13907, CG13912, CG13917, CG13919, CG13921, CG13921-RC, CG13928, CG13937, CG13949, CG13954, CG13954-RB, CG13955, CG13966-RA, CG13970, CG13970-RA, CG13978, CG13982, CG13994, CG13995,
CG14015, CG14036, CG14036-RA, CG14047-RF, CG1407, CG14073, CG14074, CG14079, CG14082, CG14104, CG14130, CG14135, CG14137, CG1416, CG14174, CG14174-RA, CG1418, CG14182, CG14185, CG14185-RA, CG14186, CG14194, CG14196, CG14200, CG14200-RA,
CG14207, CG14207-RA, CG14220, CG14223, CG14229, CG14234, CG14235-RA, CG14244, CG14275, CG14292, CG14292-RA, CG14312, CG14314, CG14321, CG14321-RA, CG14322, CG14339, CG14341, CG14351-RA, CG14353-RA, CG14372-RB, CG1440, CG14408, CG14408-RC, CG14411,
CG14414, CG14431, CG14434, CG14435, CG14438-RB, CG14440, CG14441, CG14442, CG14442-RA, CG14450, CG14450-RA, CG14451, CG14464, CG14478, CG14480, CG14481, CG14483, CG14511, CG14545, CG14558, CG14561, CG14591, CG14610, CG14613, CG14635,
CG14635-RA, CG14641, CG14645, CG14646, CG14646-RA, CG14647, CG14650, CG14656-RA, CG14657, CG14664, CG14664-RA, CG14668, CG14669, CG14669-RA, CG14693, CG14696, CG14696-RA, CG14710, CG14711, CG14712, CG14715, CG14755-RA, CG14762, CG14762-RA, CG14764,
CG14764-RA, CG14764-RB, CG14767, CG14767-RB, CG14777, CG14778, CG14778-RA, CG14786-RA, CG14795, CG14796-RA, CG14805, CG14810, CG14817, CG14834, CG14853, CG1486, CG14860, CG14864, CG14864-RA, CG14879, CG14882, CG14882-RA, CG14903, CG14907, CG14907-RB,
CG1492, CG14929-RA, CG14950-RB, CG14965, CG14966, CG14967-RA, CG14968, CG14969, CG14971, CG14982, CG14990, CG14990-RA, CG14995, CG14995-RC, CG14995-RD, CG15004-RA, CG15011, CG15012, CG15019, CG15025, CG1504, CG15046, CG15046-RA, CG15073, CG15082,
CG15083, CG15096, CG15097, CG15098, CG15111, CG15117, CG15117-RC, CG15118, CG15120, CG15120-RA, CG1513, CG15133, CG15141, CG15160, CG15172, CG15208, CG15211, CG15236, CG15237, CG15246, CG15267-RA, CG1529, CG15308, CG15308-RB, CG15312,
CG15317, CG15335-RB, CG15343, CG15356, CG15356-RA, CG15362, CG15365, CG15375, CG15385, CG15386, CG15387, CG15387-RA, CG15390, CG1540, CG15404, CG15404-RA, CG15431, CG15435, CG15439, CG15443, CG15445, CG15449, CG15456, CG15456-RA, CG15460-RB,
CG15460-RC, CG15465, CG15514, CG15517, CG15522, CG15523-RB, CG15525, CG15528, CG15529, CG15533, CG15533-RA, CG15535, CG15536, CG15561, CG15594, CG15601, CG15602, CG15609-RE, CG15628, CG15629, CG15639, CG15651, CG15653, CG15653-RA, CG15675,
CG1571, CG15715, CG15717, CG1572, CG15739, CG15742, CG15742-RC, CG15744-RA, CG15747, CG1575, CG15760, CG15765, CG15771, CG15772, CG1578, CG15784, CG15803, CG15803-RA, CG15814, CG1582, CG15824, CG15877, CG15891, CG15891-RA, CG15892,
CG15894, CG15908, CG15916, CG15922, CG15923, CG15930, CG1602, CG1607, CG1620, CG1622, CG1628, CG1632, CG1635, CG1636, CG1637, CG1647, CG1648, CG1662, CG16700, CG1671, CG16711, CG16717, CG16718-RB, CG16736, CG16736-RA,
CG1674, CG16751, CG16753, CG1677, CG16779, CG16779-RA, CG16787, CG16798, CG16804, CG16833-RB, CG16849-RA, CG16854, CG16888, CG16890, CG16896, CG16903, CG16908-RA, CG16936-RA, CG1695, CG16952, CG16953, CG16956, CG16956-RA, CG16970-RA, CG16971,
CG16972, CG16974, CG16974-RA, CG16985, CG16986, CG16989, CG17002, CG17019, CG1703, CG17068, CG17075, CG17078, CG17090-RA, CG17108, CG17124, CG17127, CG17127-RA, CG17159, CG17187, CG17193, CG17207, CG17209-RC, CG17219, CG17230, CG17233,
CG17249, CG17260, CG17266, CG17270, CG17271, CG17272, CG17292, CG17294, CG17319-RA, CG17321, CG17323-RA, CG17327, CG17328, CG17337-RA, CG17338, CG17343, CG17364, CG1737, CG17370-RC, CG17378, CG1738, CG17385, CG17454-RA, CG17490, CG17493,
CG17494-RB, CG1750, CG17508, CG17508-RA, CG17544, CG17562, CG17568, CG17574, CG17597, CG17600, CG17612, CG17612-RA, CG17625, CG17636, CG17636-RA, CG1764, CG17646, CG17646-RA, CG17648, CG17652, CG17658, CG17660, CG17681, CG17681-RA, CG17689-RA,
CG17691-RA, CG17691-RE, CG17691-RG, CG17698, CG17712, CG17721, CG17734, CG17734-RB, CG17735-RB, CG17746, CG17754, CG17754-RA, CG17768, CG17776, CG17778, CG17786, CG17803, CG17816, CG17834, CG17838-RE, CG17838-RF, CG17839, CG17839-RC, CG17841, CG17883,
CG1792, CG17928, CG17977, CG17982, CG17996, CG18004, CG18004-RA, CG18011, CG18048, CG18065-RA, CG18081, CG1809, CG18094, CG1812, CG18135, CG18135-RA, CG18135-RC, CG18135-RD, CG18170, CG18178, CG18213, CG18213-RB, CG1824, CG18259, CG18262,
CG18265, CG18273, CG18278, CG18343, CG1840, CG18428, CG18428-RA, CG18467, CG1847, CG18476, CG18507, CG18507-RB, CG18528, CG18549, CG18622, CG18656, CG18659, CG18659-RA, CG18764, CG18766, CG18815-RA, CG18842, CG18870, CG1888, CG1896,
CG1902, CG1907, CG1909, CG1910, CG1927, CG1941, CG1943, CG1951, CG1965, CG1971, CG1998, CG2003, CG2004, CG2006, CG2017, CG2059, CG2076, CG2082, CG2100, CG2116, CG2124, CG2126, CG2129, CG2159, CG2162,
CG2176, CG2186, CG2201, CG2202, CG2211, CG2217, CG2218, CG2224, CG2225, CG2233, CG2246, CG2247, CG2258, CG2260, CG2269, CG2310, CG2321, CG2493, CG2519, CG2540, CG2604, CG2608, CG2611, CG2617, CG2640,
CG2641, CG2656, CG2680, CG2681, CG2685, CG2694, CG2698, CG2701, CG2712, CG2747, CG2765, CG2767, CG2790, CG2794, CG2807, CG2818, CG2841, CG2852, CG2865, CG2875, CG2887, CG2889, CG2906, CG2907, CG2909,
CG2921, CG2924, CG2926, CG2930, CG2931, CG2938, CG2961, CG2972, CG2991, CG2993, CG30015, CG30016, CG30020, CG30022, CG30051-RC, CG30065, CG3008, CG30089, CG3009, CG30091, CG30091-RA, CG30094-RA, CG30096, CG30100, CG30105,
CG30116, CG30120, CG30122, CG30122-RB, CG30156, CG30158, CG30183, CG30197, CG30279, CG30289, CG3032, CG30323, CG30338, CG30346, CG30349, CG3036, CG30373, CG30379, CG3038, CG30383, CG30387-RG, CG30389, CG30394, CG3040, CG30403,
CG30403-RB, CG30414-RA, CG30419, CG30428, CG30429, CG30440, CG3045, CG30466, CG30466-RA, CG30472, CG30472-RA, CG30484, CG30484-RA, CG30492, CG30492-RE, CG3061, CG3065, CG3071, CG3078, CG3085, CG3091, CG31030-RA, CG31033-RB, CG31033-RE, CG31036,
CG31038, CG31038-RC, CG3104, CG31041, CG31041-RA, CG31051, CG31063, CG31064, CG31064-RE, CG31075, CG31098, CG31100, CG31109, CG31111, CG31120-RB, CG31122, CG31123, CG31125, CG31126, CG31126-RA, CG31140, CG31140-RC, CG31141, CG31149-RA, CG31169,
CG31169-RB, CG31188, CG31191, CG31195, CG31211, CG31220-RA, CG31221, CG31222-RA, CG31224, CG31232, CG31251, CG31279, CG31279-RB, CG31342, CG31360, CG31367-RA, CG31368, CG31372, CG31381, CG31381-RA, CG31388-RA, CG31392, CG31392-RA, CG31441, CG31493,
CG31495, CG31516, CG31522, CG31522-RD, CG31530-RA, CG31542, CG31548, CG31550, CG3156, CG31612, CG31619-RB, CG31626, CG31626-RB, CG3163, CG31635, CG31636-RA, CG31637, CG31638, CG3164, CG31643, CG3165, CG31650, CG31678, CG31688, CG31689,
CG31705, CG31715, CG31717, CG31720-RA, CG31729, CG31751, CG31763-RA, CG31772-RA, CG31789, CG31793, CG31798, CG31800, CG31807, CG31808-RC, CG31809, CG3184, CG31869, CG31875, CG31875-RA, CG31886, CG3191, CG31917, CG31922, CG31928, CG31937,
CG31937-RA, CG31955, CG31959-RB, CG31974, CG3198, CG31997, CG31998, CG31998-RA, CG31999, CG32006, CG32016-RC, CG32017, CG32022, CG32039-RA, CG32043-RC, CG32066, CG32069, CG32085, CG32099, CG32100, CG32104, CG32104-RB, CG32107, CG32107-RA, CG32108-RA,
CG32109, CG32132-RA, CG32133-RA, CG32147, CG32158, CG32158-RE, CG32161, CG32163, CG32164-RA, CG32176, CG32194, CG32195, CG32195-RA, CG32196, CG32202, CG32204, CG32221, CG32225, CG32225-RA, CG3223, CG32243, CG3225, CG3226, CG32263-RA, CG32264,
CG32264-RB, CG32264-RE, CG32264-RF, CG32267, CG32276, CG32280, CG32301, CG32301-RC, CG32306-RD, CG32313, CG32316, CG32318, CG32369, CG32377-RA, CG32425, CG32428, CG32428-RA, CG32436, CG32448, CG32452, CG32452-RB, CG32458-RA, CG32473, CG32473-RA, CG32473-RB,
CG32473-RC, CG32483, CG32506-RB, CG32512, CG32521-RA, CG3253, CG32536, CG32541-RA, CG32544, CG32544-RA, CG32547, CG32549-RA, CG32554, CG3257, CG32573, CG32573-RA, CG32576, CG32579, CG32584, CG32625, CG32626-RD, CG32638, CG32640, CG32647, CG32679,
CG32679-RA, CG32683, CG32685-RC, CG32687, CG32694, CG32694-RB, CG32694-RD, CG32700, CG32705, CG32708, CG32708-RA, CG32717-RA, CG32741-RA, CG32763-RA, CG32767, CG32767-RB, CG3277, CG32772, CG32782-RC, CG32808, CG32808-RA, CG32813, CG32813-RC, CG32813-RD, CG32813-RE,
CG32815, CG32832, CG32856, CG32920, CG3294, CG32944, CG32944-RF, CG32955, CG32982, CG33017, CG33017-RB, CG33047, CG33056-RE, CG33062, CG3308, CG33080, CG3309, CG33111, CG33116, CG33120, CG33138-RA, CG33143, CG33143-RC, CG33144, CG33155,
CG33158, CG33170, CG33170-RA, CG33171-RE, CG33181, CG33181-RD, CG33199, CG33203, CG33217, CG33228, CG33228-RA, CG33230, CG33232-RA, CG33256-RA, CG33260-RB, CG33260-RC, CG33268, CG33272, CG33274-RA, CG33295, CG33298, CG33303-RA, CG3342, CG33453, CG33465,
CG33465-RB, CG33484-RA, CG33493, CG33493-RA, CG33494, CG33514, CG33515-RA, CG33521, CG33523, CG33523-RD, CG33543, CG33543-RC, CG33555-RA, CG33558-RA, CG3356, CG3358, CG33635, CG33635-RA, CG33639, CG3364, CG33647, CG33679, CG33679-RA, CG3368, CG33691-RB,
CG33695, CG33714-RA, CG33725, CG33791, CG33791-RB, CG33792, CG3386, CG33914, CG33932, CG33941, CG33947, CG33960-RB, CG33977-RA, CG33978, CG33978-RA, CG33981, CG33995, CG34001, CG34001-RA, CG3402, CG34021, CG34021-RA, CG34025, CG34025-RB, CG34033,
CG34033-RA, CG3407, CG3408, CG34106, CG34106-RA, CG34107, CG34112, CG34114-RB, CG34114-RC, CG34117, CG34117-RA, CG34125, CG34125-RA, CG34126, CG34126-RB, CG34132, CG34133, CG34135, CG34135-RB, CG34136-RA, CG34140, CG34144-RA, CG34150, CG34155, CG34159
